intracellular phosphate ion homeostasis
Candida albicans SC5314, Gene Ontology annotations

A homeostatic process involved in the maintenance of a steady state level of phosphate ions within a cell.

Identifier: GO:0030643
Synonyms: cellular phosphate ion homeostasis; intracellular Pi homeostasis
Parent terms: is a phosphate ion homeostasis; is a intracellular chemical homeostasis
Aspect: biological process
Evidence codes: IEA electronic annotation; IMP mutant phenotype

Genes annotated directly (2):
- PHO4 (phosphate-sensing transcription factor): acts upstream of or within, IMP PMID:27385340
- GIT3 (Git3p): acts upstream of or within, IEA
